Splat_397, allen brain
Homo sapiens, Human Reference Atlas ASCT+B tables

Located in: brain
Organ: allen brain
References: Siletti, Kimberly et al. 2022. "Transcriptomic diversity of cell types across the adult human brain." bioRxiv. https://doi.org/10.1101/2022.10.12.511898; https://doi.org/10.1101/2022.10.12.511898

Gene markers (2):
- SLC6A4 (solute carrier family 6 member 4)
- TPH2 (tryptophan hydroxylase 2)
